GO term: mRNA pseudouridine synthesis
Species: Caenorhabditis elegans
Database: Gene Ontology annotations
Description: The intramolecular conversion of uridine to pseudouridine in an mRNA molecule.
Identifier: GO:1990481
Synonyms: mRNA pseudouridylation
Parent terms: is a pseudouridine synthesis; is a mRNA modification
Aspect: biological process
Evidence codes: IBA biological aspect of ancestor

Genes annotated directly: involved in, IBA (5):
- dkc-1 (Putative H/ACA ribonucleoprotein complex subunit 4)
- pus-1 (Pseudouridylate synthase 1 homolog;tRNA pseudouridine synthase)
- tag-124 (putative tRNA pseudouridine synthase tag-124)
- Y43B11AR.3 (TruB_N domain-containing protein)
- Y73B6BL.29 (tRNA pseudouridine synthase)
